Organism: Homo sapiens
Source: Enrichr library CORUM
Set type: subunits of a protein complex or assembly
Resource: http://mips.helmholtz-muenchen.de/genre/proj/corum/

Genes (30):
BCAS2, BZW1P1, CDC5L, CWC15, DYNC1H1, GCN1, HSPA8, ILF2, LOC100129492, LOC731751, PLRG1, PPM1D, PPP1CA, PRPF19, RBMX, SCAF8, SF3B1, SF3B2, SF3B4, SFI1, SFPQ, SNRPA, SNRPA1, SNRPD2, SNRPD3,
SRRM1, SRSF1, SRSF2, TCF4, TOP2A

Set: CDC5L complex (human)
